Organism: Mus musculus
Source: miEAA, GO Annotations indirect mature

microRNAs (79):
mmu-let-7b-5p, mmu-miR-10a-5p, mmu-miR-10b-5p, mmu-miR-1187, mmu-miR-1198-5p, mmu-miR-1199-5p, mmu-miR-124-3p, mmu-miR-136-5p, mmu-miR-148a-3p, mmu-miR-148b-3p, mmu-miR-152-3p, mmu-miR-17-5p, mmu-miR-181a-5p, mmu-miR-1960, mmu-miR-1971, mmu-miR-1981-5p, mmu-miR-210-3p, mmu-miR-297a-5p, mmu-miR-297b-3p, mmu-miR-297b-5p, mmu-miR-297c-5p, mmu-miR-3065-5p, mmu-miR-3072-3p, mmu-miR-3077-3p, mmu-miR-3097-3p,
mmu-miR-31-5p, mmu-miR-3110-5p, mmu-miR-329-3p, mmu-miR-340-5p, mmu-miR-343, mmu-miR-344b-3p, mmu-miR-3470b, mmu-miR-3473c, mmu-miR-3473d, mmu-miR-34b-5p, mmu-miR-362-3p, mmu-miR-378a-3p, mmu-miR-378b, mmu-miR-431-5p, mmu-miR-465a-5p, mmu-miR-465b-5p, mmu-miR-465c-5p, mmu-miR-466a-3p, mmu-miR-466a-5p, mmu-miR-466d-3p, mmu-miR-466d-5p, mmu-miR-466e-3p, mmu-miR-466e-5p, mmu-miR-466f, mmu-miR-466f-3p,
mmu-miR-466h-5p, mmu-miR-466i-5p, mmu-miR-466j, mmu-miR-466k, mmu-miR-466l-5p, mmu-miR-466m-5p, mmu-miR-466n-3p, mmu-miR-466n-5p, mmu-miR-466p-5p, mmu-miR-467f, mmu-miR-467g, mmu-miR-490-3p, mmu-miR-5101, mmu-miR-511-3p, mmu-miR-5125, mmu-miR-665-3p, mmu-miR-669b-5p, mmu-miR-669e-5p, mmu-miR-669f-3p, mmu-miR-669h-3p, mmu-miR-669k-3p, mmu-miR-669m-3p, mmu-miR-669m-5p, mmu-miR-674-5p, mmu-miR-694,
mmu-miR-706, mmu-miR-717, mmu-miR-758-3p, mmu-miR-9-5p

microRNA set: negative regulation of peptidyl-cysteine S-nitrosylation (GO:1902083)
